# Precursor B-cell acute lymphoblastic leukemia ORPHA:99860

Organism: Homo sapiens
Source: Enrichr library Orphanet Augmented 2021
Set type: genes associated with a disease
Resource: http://www.orphadata.org/

Genes (121):
- ABL1 (ABL proto-oncogene 1, non-receptor tyrosine kinase)
- ACAP1 (ArfGAP with coiled-coil, ankyrin repeat and PH domains 1)
- ADA2 (adenosine deaminase 2)
- AFF1 (ALF transcription elongation factor 1)
- AKAP13 (A-kinase anchoring protein 13)
- AKNA (AT-hook transcription factor)
- APBB1IP (amyloid beta precursor protein binding family B member 1 interacting protein)
- ARHGAP30 (Rho GTPase activating protein 30)
- ARHGAP9 (Rho GTPase activating protein 9)
- ARRDC5 (arrestin domain containing 5)
- ATP2A3 (ATPase sarcoplasmic/endoplasmic reticulum Ca2+ transporting 3)
- ATXN7 (ataxin 7)
- AUTS2 (activator of transcription and developmental regulator AUTS2)
- BCR (BCR activator of RhoGEF and GTPase)
- BIN2 (bridging integrator 2)
- BLK (BLK proto-oncogene, Src family tyrosine kinase)
- CD2 (CD2 molecule)
- CD37 (CD37 molecule)
- CD3E (CD3 epsilon subunit of T-cell receptor complex)
- CD48 (CD48 molecule)
- CD5 (CD5 molecule)
- CDKN2A (cyclin dependent kinase inhibitor 2A)
- CIITA (class II major histocompatibility complex transactivator)
- CORO1A (coronin 1A)
- CREBBP (CREB binding lysine acetyltransferase)
- CSF2RB (colony stimulating factor 2 receptor subunit beta)
- CYTIP (cytohesin 1 interacting protein)
- DOCK2 (dedicator of cytokinesis 2)
- DOCK8 (dedicator of cytokinesis 8)
- EP300 (EP300 lysine acetyltransferase)
- ETV6 (ETS variant transcription factor 6)
- FLI1 (Fli-1 proto-oncogene, ETS transcription factor)
- FLT3 (fms related receptor tyrosine kinase 3)
- FNBP1 (formin binding protein 1)
- FOXP1 (forkhead box P1)
- GATA3 (GATA binding protein 3)
- GIMAP6 (GTPase, IMAP family member 6)
- GIMAP8 (GTPase, IMAP family member 8)
- GPR174 (G protein-coupled receptor 174)
- GVINP1 (GTPase, very large interferon inducible pseudogene 1)
- HCLS1 (hematopoietic cell-specific Lyn substrate 1)
- HLA-C (major histocompatibility complex, class I, C)
- HLF (HLF transcription factor, PAR bZIP family member)
- IGH (immunoglobulin heavy locus)
- IGHA1 (immunoglobulin heavy constant alpha 1)
- IGHD (immunoglobulin heavy constant delta)
- IGHG1 (immunoglobulin heavy constant gamma 1 (G1m marker))
- IGHG2 (immunoglobulin heavy constant gamma 2 (G2m marker))
- IGHG3 (immunoglobulin heavy constant gamma 3 (G3m marker))
- IGHM (immunoglobulin heavy constant mu)
- IGKC (immunoglobulin kappa constant)
- IGLC2 (immunoglobulin lambda constant 2)
- IGLC3 (immunoglobulin lambda constant 3 (Kern-Oz+ marker))
- IKZF1 (IKAROS family zinc finger 1)
- IKZF3 (IKAROS family zinc finger 3)
- IL10RA (interleukin 10 receptor subunit alpha)
- IL16 (interleukin 16)
- IL2RB (interleukin 2 receptor subunit beta)
- INPP5D (inositol polyphosphate-5-phosphatase D)
- IRAG2 (inositol 1,4,5-triphosphate receptor associated 2)
- IRF8 (interferon regulatory factor 8)
- ITGAL (integrin subunit alpha L)
- JAK3 (Janus kinase 3)
- JAML (junction adhesion molecule like)
- JCHAIN (joining chain of multimeric IgA and IgM)
- KCNA3 (potassium voltage-gated channel subfamily A member 3)
- KLHL6 (kelch like family member 6)
- KMT2A (lysine methyltransferase 2A)
- LAX1 (lymphocyte transmembrane adaptor 1)
- LCP2 (lymphocyte cytosolic protein 2)
- LGALS9 (galectin 9)
- LY75 (lymphocyte antigen 75)
- MAP4K1 (mitogen-activated protein kinase kinase kinase kinase 1)
- MARF1 (meiosis regulator and mRNA stability factor 1)
- MPEG1 (macrophage expressed 1)
- MS4A1 (membrane spanning 4-domains A1)
- MYO1F (myosin IF)
- MYO1G (myosin IG)
- NCKAP1L (NCK associated protein 1 like)
- NLRC3 (NLR family CARD domain containing 3)
- NLRC5 (NLR family CARD domain containing 5)
- P2RY10 (P2Y receptor family member 10)
- P2RY8 (P2Y receptor family member 8)
- PARVG (parvin gamma)
- PAX5 (paired box 5)
- PBX1 (PBX homeobox 1)
- PDGFRA (platelet derived growth factor receptor alpha)
- PIK3CG (phosphatidylinositol-4,5-bisphosphate 3-kinase catalytic subunit gamma)
- PIK3R5 (phosphoinositide-3-kinase regulatory subunit 5)
- PIP4K2A (phosphatidylinositol-5-phosphate 4-kinase type 2 alpha)
- PLCB2 (phospholipase C beta 2)
- PLEK (pleckstrin)
- PRDM2 (PR/SET domain 2)
- PTPRC (protein tyrosine phosphatase receptor type C)
- PTPRCAP (protein tyrosine phosphatase receptor type C associated protein)
- RASAL3 (RAS protein activator like 3)
- RNF213 (ring finger protein 213)
- RUNX1 (RUNX family transcription factor 1)
- SASH3 (SAM and SH3 domain containing 3)
- SELL (selectin L)
- SEMA4D (semaphorin 4D)
- SEPTIN1 (septin 1)
- SH2D3C (SH2 domain containing 3C)
- SLA (Src like adaptor)
- SLAMF6 (SLAM family member 6)
- SNX20 (sorting nexin 20)
- SSH2 (slingshot protein phosphatase 2)
- TAGAP (T cell activation RhoGTPase activating protein)
- TBC1D10C (TBC1 domain family member 10C)
- TCF3 (transcription factor 3)
- TMC8 (transmembrane channel like 8)
- TP53 (tumor protein p53)
- TRAF3IP3 (TRAF3 interacting protein 3)
- TRBC2 (T cell receptor beta constant 2)
- UBASH3A (ubiquitin associated and SH3 domain containing A)
- WAS (WASP actin nucleation promoting factor)
- WDFY4 (WDFY family member 4)
- WIPF1 (WAS/WASL interacting protein family member 1)
- ZAP70 (zeta chain of T cell receptor associated protein kinase 70)
- ZFP36L2 (ZFP36 like 2 zinc finger CCCH-type)
- ZNF831 (zinc finger protein 831)
